# syncytium formation by mitosis without cytokinesis

Organism: Rattus norvegicus
Source: Gene Ontology annotations
Aspect: biological process
Evidence codes: ISO sequence orthology

The formation of a syncytium, a mass of cytoplasm containing several nuclei enclosed within a single plasma membrane, by one or more rounds of nuclear division without cytokinesis.

Genes annotated directly (1):
- Ercc1 (ERCC excision repair 1, endonuclease non-catalytic subunit): acts upstream of or within, ISO

Identifier: GO:0000769
Parent terms: is a cell cycle comprising mitosis without cytokinesis
